Organism: Homo sapiens
Source: Enrichr library PFOCR Pathways 2023
Set type: genes read from a pathway figure of a published paper
Resource: https://pfocr.wikipathways.org/

Genes (20):
ACE, ADIPOQ, APCS, APOB, APOC3, BGN, CAT, CTSD, EFEMP1, F7, FETUB, GSN, LUM, PROS1, PZP, SAA1, SAA2, SAA4, THBS4, VCAM1

Gene set: PMC7789501 F2
Study: PMC7789501
